Relations of Homo sapiens PDE11A in MSigDB transcription factor motif sets, through Pathway Commons

PDE11A has its expression controlled by LEF1; MAZ; TCF3; ZEB1.